Organism: Schizosaccharomyces pombe
Source: PomBase single-locus phenotype annotations

Genes whose perturbation gives this phenotype (3):
- exg1 (cell wall glucan 1,6-beta-glucosidase Exg1): exg1delta (deletion, cell growth assay) PMID:20852022
- exg3 (cell wall glucan 1,3-beta-glucosidase Exg3): exg3delta (deletion, cell growth assay) PMID:20852022
- exg2 (glucan glucosidase exg2): exg2delta (deletion, cell growth assay) PMID:20852022

Phenotype: normal growth on Congo Red
A phenotype in which vegetative cell population growth is normal (i.e. indistinguishable from wild type) in a medium containing Congo Red.
Identifier: FYPO:0004858
Synonyms: normal cell population growth in presence of Congo Red; normal cell population growth on Congo Red; normal vegetative cell population growth on Congo Red
Parent terms: is a normal vegetative cell population growth
